ZNF503 (zinc finger protein 503)
Homo sapiens, ChEA3 tissue library, innate immunity

Content: genes co-expressed with the factor in samples of this tissue

Co-expressed genes (300):
MIDN, RARA, NRARP, CSRNP1, ZNF703, ZFP36, RIN3, WAS, GZF1, TLE3, TMC8, AIFM3, ZNF865, ZNF628, LCP2, RUNX3, MRO, JARID2, NR4A1, C1orf162, FOSB, KLF4, NR4A2, LRCH4, PER1,
CLASRP, JUNB, SNAI1, DNMBP, ANKRD13D, SCAMP4, ARF6, ZXDC, TAMALIN, BCL7B, HIC1, SMAD7, NCF4, CAPZB, ZNF331, LTB4R2, BIN1, SH2B3, FOSL2, EXOC3, GAS7, ABHD17A, REXO1, HTR7, TNK2,
RP13-104F24.3, TGFB1, LMO2, ZNF787, STAB1, KLF10, CCNK, TSHZ3, FBXW4P1, ARHGEF1, PLEKHG2, PLEKHM1P1, KCND1, PHF19, RP11-253I19.4, BRPF1, CARD19, ARHGAP4, PRMT2IP, MAP3K8, FIZ1, ZNF335, ABCD1, HDAC10, RPL28,
FMNL1, PIP4P1, ZYX, SAP25, FCGRT, LYL1, PPP1R12C, FBRS, CHMP1B, CCDC59, PARVG, IRAK1, ARAF, C3orf62, RCC2, FHL3, SH3TC1, LY6G5B, MPP1, KCNQ1, DCAF15, PLB1, GRK2, GHDC, SYAP1,
ICOSLG, GPSM3, STK40, NFKBID, FOXP4, BICRA, EME2, ZBTB7A, APBB3, RFX1, ELF4, JOSD1, SRRT, ARRDC2, RAB5C, AVPR2, GPR183, MED15, ARHGDIA, ERF, RNF166, TAF1C, PRR14, TMEM51, LRP5L,
SH2B2, MAP2K7, LMTK1, RP11-274B21.4, MS4A4E, TNFSF8, MNT, SRA1, DENND1A, RPL27, MBD6, ADAP2, E2F4, PGAP3, CRTC2, LILRB5, TPCN1, SETD1B, CERKL, GALR2, RTL5, EEPD1, XYLT1, AKNA, CRYBB1,
IFNAR2, COL23A1, RGS10, CHRAC1, AKIRIN2, ELK3, SH3BP2, ADAP1, USP36, YBX3, RAB7B, CFAP144P2, IGF1, MYO7A, CORO7, SP2, TATDN2, CHN2, RASSF5, UQCC5, LGMN, TESK1, ARRB2, RBBP6, TAF10,
MERTK, TMEM37, RING1, CCNL1, RELT, ATXN2L, FOSL1, RPS28, ARHGAP26, NR1H2, AREG, OTUD5, CIROZ, EFHD2, RREB1, PRAMEF19, DNAH1, SLC10A3, RP3-369A17.2, ANAPC2, GPR160, FAM229A, CLN6, MYO9B, TLE4,
RNF44, C19orf47, RGS17P1, DAGLB, STAC3, RP13-228J13.8, ZNF668, RCN3, NBL1, ZC3HAV1, ATP6V0C, BCL2L12, SUPT6H, SETD1A, SF3A2, ZSWIM6, CLN3, ADCY4, TJAP1, KCTD12, MGST2, RP11-106M3.2, KMT2B, HTR2B, PLCB2,
COTL1, ADNP2, LY86, PPRC1, PIK3R5, NDEL1, FBRSL1, TNFRSF1A, JMJD8, BMF, TEPSIN, ABI3, MAFB, IER5L, LATS2, UBALD1, CREBBP, OXCT2P1, SELENOP, CHMP4BP1, FBXO33, DNASE1L1, RRN3P2, CEBPE, LMF2,
DPRXP4, TRAPPC14, TRMT6, SMG9, SIPA1, AP1B1, RASAL3, RNASET2, SPI1, RPS2P5, ADORA3, SLC9A9, TMEM259, MTATP6P1, PPAN-P2RY11, RIN2, CSK, HS3ST1, NCOR2, CRYL1, IDUA, SSBP4, DGAT1, CUX1, RIPK1,
WASH7P, UBALD2, RASGRP4, GLMP, SH3GL1, NAB2, SLC2A4RG, SIGIRR, NRROS, SYNE3, MGAM, ETV6, ERVK3-1, STK10, TFE3, IER2, EPN1, FZD9, TIPARP, ITGA9, RP13-228J13.6, KDM6B, RAB3IL1, EML3, CAPNS1
